Kniest dysplasia
Rattus norvegicus, Alliance of Genome Resources disease annotations

An osteochondrodysplasia that has material basis in a mutation in the COL2A1 gene which results in dwarfism with a short trunk and limbs as well as vision and hearing problems. The disease has symptom large joints, has symptom wide set eyes, has symptom round flat face.

Identifier: DOID:0080045
Synonyms: Kniest Chondrodystrophy; Kniest Syndrome; Swiss Cheese Cartilage Dysplasia
Parent terms: is a autosomal dominant disease; is a osteochondrodysplasia; is a cleft palate; is a collagen disease; is a Hyaline Membrane Disease; is a Dwarfism
Evidence codes: IEA electronic annotation

Associated genes (1):
- Col2a1 (collagen type II alpha 1 chain): implicated via orthology, IEA based on COL2A1 (Hsa)
